Organism: Canis lupus familiaris
Source: Gene Ontology annotations
Aspect: biological process
Evidence codes: IEA electronic annotation

Genes annotated directly (1):
- SSB (small RNA binding exonuclease protection factor La): involved in, IEA

GO term: nuclear histone mRNA catabolic process
The chemical reactions and pathways resulting in the breakdown of histone messenger RNA (mRNA) within the nucleus.
Identifier: GO:0071045
Parent terms: is a histone mRNA catabolic process
